Gene set: hsa-miR-4275
Species: Homo sapiens
Database: Harmonizome dataset TargetScan Predicted Conserved microRNA Targets
Link: http://www.targetscan.org/cgi-bin/targetscan/vert_70/targetscan.cgi?mirg=hsa-miR-4275
Set type: microRNA
Association: target gene-microRNA associations predicted using conserved miRNA seed sequences
Measurement: association by computational motif search

Genes (260):
MCCC2, AMFR, MORC3, FDCSP, ADCY1, ATP7A, ZBTB5, SP8, KDM1B, TMEM41B, ZFHX3, ZC3H6, SRSF10, TOP2B, SS18L2, NCK1, TBCEL, SLC30A9, AFF1, PSIP1, TMEM35A, CTSA, BASP1, TBC1D8, SERINC1,
FGF2, SPTBN1, PWWP2A, DPP8, TRPM3, FGF9, EIF4G2, KLHL13, DNAJC13, MTHFD2, ANKRD45, CERS6, BRWD1, GSPT1, DLX6, RAPGEF2, EYA3, USP6, KLHL24, SLC39A14, FAM161B, TFAP2A, CAMTA1, DDX3X, ASH1L,
UBQLN2, PGRMC1, KHDRBS1, MIA3, HSPA5, NFIA, ZNF148, FUS, PLA2R1, HDHD2, AFF3, LDLRAD4, HERC4, HDAC2, MTA2, RCC2, TOP1, DHX15, SUB1, ASS1, STYX, CDKN2C, MAP3K2, UBE2D3, CHD1,
SLC16A1, ADGRL4, SNX13, MATR3, CCDC178, DIP2B, HIGD1A, PSMA8, HOXD13, WAC, ARFGAP3, LRCH2, RAP1B, CSNK2A1, KAZN, FOXC1, ITGA6, CSNK1A1, ABLIM1, MMAB, PPM1D, HMGB1, ATP9A, PHC3, ZNF260,
ATP13A3, SAMD12, CELF1, GCLC, HYCC2, TAB3, RNGTT, GMFB, ENC1, GATA3, CAB39, PHTF2, TSLP, UHMK1, FRK, TAF4, CDK19, MB21D2, SMIM8, SPRED1, EREG, CASK, APCDD1, ZNF236, LAPTM5,
ZNF423, PJA1, NUFIP1, MAPK1IP1L, KPNA3, YWHAH-AS1, ARID3B, ZNF84, ZBTB18, NSD2, SMAP1, GCLM, PAX6, RAP2C, PDE10A, ERBB4, PRELID3B, GRIA4, BCL2L11, ZRANB2, NTM, PPARGC1B, MBLAC2, CCSER1, LMTK2,
ZFAND5, DLG2, GSPT2, CUX1, PGM2L1, U2SURP, BKGD, UGGT1, MKRN2, PTP4A1, HYOU1, GNAI3, SMAD2, HIPK2, CEP85L, SIK3, MVB12B, CHMP4C, RANBP2, HOOK3, GABRB3, ARL3, ARMC8, EPHA4, VPS13C,
GATAD2B, CCDC140, MAP3K1, ZNF276, SATB1, CALCOCO2, BUB3, MAP4K4, DNAJC21, NFYB, CEP128, AFAP1, ZFX, SUSD6, PPP1R2, ARHGAP36, DZIP3, QKI, MECP2, SCD5, STX16, TMEM106B, ADAT2, TSPYL4, STIM2,
STRIP2, NOTCH2NLA, ACVR1C, SLITRK1, RUNX2, RGS7BP, RBM12, GPR180, DCX, LSAMP, ZNF704, PRP4K, RPGRIP1L, BDP1, CCDC149, SOS1, FUT9, PARP11, TET3, ACADSB, KCMF1, ACAP2, CREBZF, PALM2AKAP2, ABHD13,
CTIF, SP3, MTDH, MEF2D, OSBPL8, EIF4E3, FZD4, GARRE1, SMC1A, RAB5B, SEPSECS, PPP1CB, PDE11A, ABI2, PARVA, WASF2, MTPN, ZNF516, CNOT6L, AKT3, MARCHF3, TFAP2B, CSRNP3, PLEKHM3, MTMR3,
AEBP2, BNC2, ZDHHC21, NFIB, NSUN4, BCAT1, ESS2, DPY19L3, UTP25, CELF3
